Transcription factor: POU6F1 (POU class 6 homeobox 1)
Species: Homo sapiens
Database: ChEA3 tissue library, lung
Content: genes co-expressed with the factor in samples of this tissue

Co-expressed genes (300):
ACTL11P, RP11-310N16.1, TCHP, RP11-96C23.11, ADRA1A, YBX1P3, HNRNPA1P67, MAGI2, RBMX2P3, PTP4A2, LCA5L, LYPD5, CASP16P, FKBP14, VDAC1P4, OLA1P3, TNPO3, SPRYD7, RP11-481K16.2, AGAP12P, CDON, SYTL4, JRK, RPL23AP2, C8orf48,
PHOX2A, CSNK1E, FAAP20, SCRG1, CDK5RAP1, KLHL27, FAM209B, RP11-208P4.1, RP3-340B19.2, LRRC49, RP11-64B16.2, RP11-624J6.2, MSI1, GATAD1, CSPG4P12, ZSCAN25, MTATP6P27, SGTB, FTLP6, A4GALT, ZFP14, TMEM78, RPL23AP57, RP11-15G8.1, KLK2,
CA5A, EIF1, OLFM2, PDE1B, ATP1B4, MYOZ3, SLC26A8, ACSM2B, LA16C-431H6.6, USP9YP4, FAAP24, KLHL20, AC019109.1, FAM161B, SLC36A3, GOLGA8R, AIRIM, RP11-111H13.1, LCN15, CCDC171, C1orf167, FAM186A, TVP23C, C3orf62, ZGRF1,
RGS11, RILPL1, RP11-567M21.3, ABCC6, ADAMTSL2, FGF13, RPS13P2, TMEM145, ZNF785, BDH1, PRAM1, NOS1, TRABD2A, GREB1, ZNF549, CTD-2521M24.4, MTO1, ARPIN, RP11-124D2.7, NFYC, KCTD19, PDLIM2, CEACAM8, RUFY3, WFDC1,
GPR37L1, ZRANB3, VDAC1P8, CAMKMT, INPP5B, ZNF83, FRRS1L, RP11-613F7.1, RPS11P6, TMEM266, LINC00933, DNAJB5P1, ZNF433, FAM78A, ZNF345, UBAP2, SYT15, RP11-77H9.1, TMPRSS11BNL, VSTM4, LYRM7, RP5-961K14.2, SMIM14, POU5F1B, MAP3K13,
PRR13P5, HSPE1P10, PPP1R37, OGG1, FTLP2, RP11-949J7.8, PRDM15, PIF1, RIT1, SERBP1P5, TSLIG3C, SLC2A5, DNAI4, GFOD3P, KIN, SLC25A30, CRYGS, ACAD8, PIGP, MAS1, SHROOM2, TECPR1, LLPH, ACACB, PDE4C,
GLCCI1, XKR4, TARS3, WTIP, BTBD19, TTLL3, STARD9, ZBTB3, AMY2B, FUT2BP, ZBED11, ZNF445, OPRD1, RP11-809N15.3, MYO9B, ABCA9, MRI1, FAM221A, ZNF788P, CD248, IQCN, PLEKHM1P1, RASA4, BST1, SLC6A20,
ADAM29, ADCY4, GSTM2, PCSK7, ADCY2, APOL6, CERS5, CASP10, LRRC27, SYNE3, AC016549.1, RP11-231P20.6, ECHDC2, CSAD, RP11-80H18.3, ZNF223, DIS3L, IGHVII-30-43, LUC7L, FCRL2, RAPGEF4, BTNL9, CATSPER2, RP11-286N22.8, RNASEH1,
ZNF557, ZNF383, SLC23A3, RGS12, TAS2R4, RPS6KA5, KIAA2012, PNPLA7, TTLL7, ZNF662, ZNF251, VDAC3, NEGR1, AC092933.4, FAM156A, PLA2G6, NOTCH4, CCDC88B, ZNF234, DAPK2, SLC25A16, ZNF90, SFXN2, ZNF506, TBC1D24,
PHLDB1, ZNF716, AC156455.2, ASPA, GOLGA8N, C8orf58, XAF1, USP6, CTD-2554C21.2, SCART1, LCN12, CARF, APC2, HINFP, ZNF419, GABPB2, ACTG1P9, MSANTD1, SLC7A14, SLC13A5, MPPE1, ZNF266, FBXO44, GOLGA2P5, PLXDC1,
HAMP, ZNF605, PLEKHA1, KAT6A, KCNJ15, ZNF713, BCORP1, CFAP74, RP11-234A1.1, STARD8, SPTBN5, ELF2, AS3MT, CLK3, ABC7-42404400C24.1, SLC52A1, PEAK1, RPS6KL1, CEP104, LRRC36, CFAP92, DMAC2L, PGA3, TRIM22, ACSL6,
LLNLF-191E4.2, NAGK, ADHFE1, IL12RB1, ZNF519, LRCH3, KCNK3, CYB5R5, KAZN, NOS2P3, ZBTB8B, HOOK3, ZNF793, CDH23, LPAL2, CCDC122, ZNF568, SLC27A1, KANK3, CFLAR, ZC3H12B, E2F2, MYCBPAP, FBXO31, EVL
